Organism: Saccharomyces cerevisiae S288C
Source: Gene Ontology annotations
Aspect: biological process
Evidence codes: IBA biological aspect of ancestor; IMP mutant phenotype

Genes annotated directly (2):
- AMA1 (Ama1p): involved in, IMP PMID:23101628
- MEC3 (Mec3p): involved in, IBA

GO term: meiotic DNA integrity checkpoint signaling
A signal transduction process that controls cell cycle progression in response to changes in DNA structure by monitoring the integrity of the DNA during meiosis. The DNA integrity checkpoint begins with detection of DNA damage, defects in DNA structure or DNA replication, and ends with signal transduction.
Identifier: GO:0044778
Synonyms: meiotic DNA integrity checkpoint
Parent terms: is a DNA integrity checkpoint signaling; is a meiotic cell cycle checkpoint signaling
